Organism: Homo sapiens
Source: Rat Genome Database Pathway Ontology annotations
Evidence codes: TAS traceable author statement

Genes annotated directly (1):
- AGT (angiotensinogen): TAS PMID:12676165

Further genes annotated to more specific terms (39):
- ENPEP (glutamyl aminopeptidase)
- CMA1 (chymase 1)
- JAK2 (Janus kinase 2)
- AGTR1 (angiotensin II receptor type 1)
- PRKCZ (protein kinase C zeta)
- GRK5 (G protein-coupled receptor kinase 5)
- RGS2 (regulator of G protein signaling 2)
- CNKSR1 (connector enhancer of kinase suppressor of Ras 1)
- DUSP1 (dual specificity phosphatase 1)
- ARRB2 (arrestin beta 2)
- RNPEP (arginyl aminopeptidase)
- ZBTB16 (zinc finger and BTB domain containing 16)
- TYK2 (tyrosine kinase 2)
- LNPEP (leucyl and cystinyl aminopeptidase)
- TIMP3 (TIMP metallopeptidase inhibitor 3)
- GNAI3 (G protein subunit alpha i3)
- ANPEP (alanyl aminopeptidase, membrane)
- OLR1 (oxidized low density lipoprotein receptor 1)
- GNAI2 (G protein subunit alpha i2)
- PLA2G6 (phospholipase A2 group VI)
- PTPN6 (protein tyrosine phosphatase non-receptor type 6)
- CCL2 (C-C motif chemokine ligand 2)
- AGTR2 (angiotensin II receptor type 2)
- GRK2 (G protein-coupled receptor kinase 2)
- GRK3 (G protein-coupled receptor kinase 3)
- ARRB1 (arrestin beta 1)
- GNAQ (G protein subunit alpha q)
- AGTRAP (angiotensin II receptor associated protein)
- ARAP1 (ArfGAP with RhoGAP domain, ankyrin repeat and PH domain 1)
- MAS1 (MAS1 proto-oncogene, G protein-coupled receptor)
- GRK6 (G protein-coupled receptor kinase 6)
- MME (membrane metalloendopeptidase)
- ERBB3 (erb-b2 receptor tyrosine kinase 3)
- PDPK1 (3-phosphoinositide dependent protein kinase 1)
- ACE2 (angiotensin converting enzyme 2)
- MTUS1 (microtubule associated scaffold protein 1)
- GNA11 (G protein subunit alpha 11)
- ACE (angiotensin I converting enzyme)
- SLC9A6 (solute carrier family 9 member A6)

Pathway: angiotensin signaling pathway
Angiotensin peptides Ang II, Ang III, Ang IV and Ang (1-7) generated from a single precursor protein - angiotensinogen - regulate an array of physiological and pathophysiological processes.
Identifier: PW:0000245
Parent terms: is a peptide and protein hormone signaling pathway; part of renin-angiotensin cascade pathway
Child terms with annotated genes: angiotensin II signaling pathway (33); angiotensin III signaling pathway (4); angiotensin IV signaling pathway (4); angiotensin (1-7) signaling pathway (5)
